actin filament
Caenorhabditis elegans, Gene Ontology annotations

A filamentous structure formed of a two-stranded helical polymer of the protein actin and associated proteins. Actin filaments are a major component of the contractile apparatus of skeletal muscle and the microfilaments of the cytoskeleton of eukaryotic cells. The filaments, comprising polymerized globular actin molecules, appear as flexible structures with a diameter of 5-9 nm. They are organized into a variety of linear bundles, two-dimensional networks, and three dimensional gels. In the cytoskeleton they are most highly concentrated in the cortex of the cell just beneath the plasma membrane.

Identifier: GO:0005884
Synonyms: microfilament
Parent terms: is a polymeric cytoskeletal fiber; part of actin cytoskeleton
Child terms with annotated genes: filamentous actin (5)
Aspect: cellular component
Evidence codes: IBA biological aspect of ancestor; IDA direct assay

Genes annotated directly (4):
- feh-1 (Amyloid beta A4 precursor protein-binding family B member 2-like;Protein Fe65 homolog): located in, IDA PMID:11896189
- dbn-1 (DreBriN 1/DreBriN-like (where Drebrin is from Developmentally REgulated BRaIN protein) family homolog): colocalizes with, IBA
- erm-1 (Moesin/ezrin/radixin homolog 1): located in, IDA PMID:15242805
- act-2 (Actin-2): located in, IDA PMID:16407404

Genes annotated directly: is active in, IBA (8):
- twf-2 (Twinfilin)
- cyk-1 (WAPL domain-containing protein)
- inft-2 (FH2 domain-containing protein)
- pod-1 (Coronin-7)
- hum-7 (Unconventional myosin-IXa-like)
- exc-6 (Excretory canal abnormal protein 6)
- cor-1 (Coronin-like protein cor-1)
- lev-11 (Levamisole resistant protein 11;Tropomyosin;Tropomyosin isoforms a/b/d/f;Tropomyosin isoforms c/e)

Further genes annotated to more specific terms (4):
mlc-4, alp-1, mig-10, ZK1321.4
